Organism: Caenorhabditis elegans
Source: Alliance of Genome Resources curated wild-type expression

Genes expressed here (3):
- egl-18 (Putative transcription factor egl-18): (Nematoda Life Stage, in situ reporter) PMID:11532911
- elt-6 (Transcription factor elt-6): (Nematoda Life Stage, in situ reporter) PMID:11532911
- ten-1 (EGF-like domain-containing protein;Teneurin-1;Tox-GHH domain-containing protein): (Nematoda Life Stage, in situ reporter) PMID:15936327

Structure: ABplaapaap
embryonic cell
Identifier: WBbt:0006518
Parent terms: is a embryonic cell
